microRNA: rno-miR-702-3p
Species: Rattus norvegicus
Database: miRDB v6.0
Method: targets predicted by MirTarget, scored from 50 to 100; a score above 80 is most likely real

Predicted targets, score 80 to 90 (29):
- Ago1 (argonaute RISC component 1)
- Tef (TEF transcription factor, PAR bZIP family member)
- Spryd3 (SPRY domain containing 3)
- Kcnj11 (potassium inwardly-rectifying channel, subfamily J, member 11)
- Zfp865 (zinc finger protein 865)
- Tmem229b (transmembrane protein 229B)
- Adcy5 (adenylate cyclase 5)
- Proca1 (protein interacting with cyclin A1)
- Ccdc125 (coiled-coil domain containing 125)
- Cdk2ap2 (cyclin-dependent kinase 2 associated protein 2)
- Pik3cb (phosphatidylinositol-4,5-bisphosphate 3-kinase, catalytic subunit beta)
- Arid5a (AT-rich interaction domain 5A)
- Mllt1 (MLLT1, super elongation complex subunit)
- Entpd5 (ectonucleoside triphosphate diphosphohydrolase 5)
- Fbxl14 (F-box and leucine-rich repeat protein 14)
- Mybpc1 (myosin binding protein C1)
- Desi2 (desumoylating isopeptidase 2)
- Camkv (CaM kinase-like vesicle-associated)
- Wnt9a (Wnt family member 9A)
- Lhfpl5 (LHFPL tetraspan subfamily member 5)
- Vps18 (VPS18 core subunit of CORVET and HOPS complexes)
- Sema4c (semaphorin 4C)
- Slc35f6 (solute carrier family 35, member F6)
- Tmpo (thymopoietin)
- Kcnj4 (potassium inwardly-rectifying channel, subfamily J, member 4)
- Hhip (Hedgehog-interacting protein)
- Zbtb44 (zinc finger and BTB domain containing 44)
- Pgp (phosphoglycolate phosphatase)
- C1h19orf47 (similar to human chromosome 19 open reading frame 47)

Predicted targets, score 90 to 100 (9):
Adcy6 Dio3 Fcsk Fkbp5 Gsk3a Tap2 Tnpo2 Traf2 Zc3h3
